Compounds and their targets, DrugCentral
Organism: Homo sapiens
Each line gives the genes, then the name.

GPRC6A (agonist; pEC50 4; gpcr) -> ornithine
GRB2 (pIC50 5.3; cytosolic other); DDR2 (pIC50 5.05; kinase); NGLY1 (pKd 4.05; enzyme) -> dactinomycin
GRIN2A (antagonist; mechanism of action; ion channel); GRIN2B (antagonist; mechanism of action; pIC50 4.284; ion channel) -> felbamate
GRM1 (pKi 6.05; gpcr); GRM5 (pKi 5.41; gpcr) -> ganciclovir
GRM3 (agonist; pKi 4.7; gpcr) -> spaglumic acid
GSK3A (inhibitor; mechanism of action; kinase); GSK3B (inhibitor; mechanism of action; kinase); IMPA1 (inhibitor; mechanism of action; enzyme) -> lithium carbonate
GSK3A (inhibitor; mechanism of action; kinase); GSK3B (inhibitor; mechanism of action; kinase); IMPA1 (inhibitor; mechanism of action; enzyme) -> lithium citrate
GSR (inhibitor; mechanism of action; pIC50 5.09; enzyme) -> carmustine
GSR (pKi 4.26; enzyme) -> lysine
GSTK1 (pIC50 7.7; enzyme) -> glutathione
GSTP1 (pIC50 6.3; enzyme); TTPA (pKd 5.62; transporter) -> Vitamin E
GUCY1B3 (activator; mechanism of action; enzyme) -> vericiguat
GUCY2C (agonist; mechanism of action; pKi 8.907; enzyme) -> linaclotide
HAO1 (antisense inhibitor; mechanism of action; rna) -> lumasiran
HCAR2 (agonist; mechanism of action; pEC50 5.6; gpcr) -> acipimox
HCAR2 (agonist; pEC50 5.3; gpcr) -> homonicotinic acid
HCAR2 (pKi 6.74; gpcr); KEAP1 (inhibitor; mechanism of action; cytosolic other) -> dimethyl fumarate
HCRTR1 (antagonist; mechanism of action; pKi 9.26; gpcr); HCRTR2 (antagonist; mechanism of action; pKi 9.456; gpcr) -> suvorexant
HDAC6 (inhibitor; pKd 4.97; enzyme); HDAC10 (inhibitor; pKd 4.91; enzyme) -> bufexamac
HIF1A (pEC50 4.75; transcription factor); DOHH (pIC50 5.3; enzyme) -> deferoxamine
HIF1A (pIC50 6; transcription factor) -> euflavine
HMGCR (inhibitor; mechanism of action; pIC50 7.52; enzyme) -> pravastatin
HMGCR (inhibitor; mechanism of action; pIC50 8.168; enzyme); RXRA (pKd 4.88; nuclear hormone receptor) -> pitavastatin
HMGCR (inhibitor; mechanism of action; pKi 9.05; enzyme); PDE6D (pKd 5.9; enzyme) -> rosuvastatin
HMGCR (pKi 7.63; enzyme) -> meglutol
HPD (inhibitor; mechanism of action; pIC50 7.398; enzyme) -> nitisinone
HPGDS (pIC50 4.57; enzyme) -> sulfobromophthalein
HPGDS (pIC50 4.94; enzyme) -> tranilast
HRH1 (antagonist; mechanism of action; gpcr) -> aceprometazine
HRH1 (antagonist; mechanism of action; gpcr) -> antazoline
HRH1 (antagonist; mechanism of action; gpcr) -> azatadine
HRH1 (antagonist; mechanism of action; gpcr) -> bamipine
HRH1 (antagonist; mechanism of action; gpcr) -> bepotastine
HRH1 (antagonist; mechanism of action; gpcr) -> bisulepine
HRH1 (antagonist; mechanism of action; gpcr) -> buclizine
HRH1 (antagonist; mechanism of action; gpcr) -> carbinoxamine
HRH1 (antagonist; mechanism of action; gpcr) -> dexbrompheniramine
HRH1 (antagonist; mechanism of action; gpcr) -> doxylamine
HRH1 (antagonist; mechanism of action; gpcr) -> methdilazine
HRH1 (antagonist; mechanism of action; gpcr) -> moxastine
